Transcription factor: ZNF512 (zinc finger protein 512)
Species: Homo sapiens
Database: ChEA3, ARCHS4 co-expression library
Content: the 300 genes whose expression follows the factor's most closely across public RNA-seq samples

Co-expressed genes (300):
ALK, MLLT11, TUBA1A, SCAMP1, OR2C3, TUBB2B, NREP, CRMP1, DPYSL5, FNBP1L, ATAT1, PRIM2, MAGED4B, GNG2, YWHAQ, WSB1, NBPF5P, RPL23AP87, OR5BK1P, TUBB3, MAGED1, GSTA4, CEP170, STMN1, USP11,
NBPF6, GPR79P, OR51B5, ST8SIA2, FXYD6, BMS1P7, SOX11, ZNF518A, INA, PRPH, TUBB2A, TUBB, JPT1, TTC3, CDH2, PFN2, RTN1, PCBP2, CBX5, SSBP2, MACROH2A2, BLCAP, PJA1, HDAC2, PARGP1,
TPTEP1, NBPF1, ZFP90, ATXN3L, TMEM35A, DEFB109B, CSPG4P11, HSDL1, STMN4, ATXN7L3B, MAP2, MARCHF6, PCDHB2, RTL6, PDZK1P1, STRIP1, PARP4P3, RTN3, MAGED4, PNMA8A, HNRNPA1, MAP1B, RBFOX2, TMSB15A, BEX4,
ENO2, BMS1P3, DUXAP8, YTHDF3, SPTLC1P1, AASDHPPT, SMURF2P1, TIA1, ZNF322, LDC1P, SRP9, OR10R2, RUFY3, TPGS2, UCHL1, CTNNA2, ZC2HC1A, CXADR, BMS1P2, GLUD1P6, RCN2, TERF2IP, PKIA, PJA2, SYT11,
ELAVL4, KIDINS220, NUDT11, ZNF608, CLASP2, MORN4, YWHAE, GFOD3P, KHDRBS2, MAGED2, GRIA1, FEZ1, FZD3, PARG, SMARCE1, REEP1, NIPSNAP1, CHRNB2, KDM5B, ADD2, DEFB109D, PAFAH1B3, DPYSL4, ZC4H2, UBXN8,
RBM4B, TP53BP1, ROBO1, NOVA1, VPS11, PODXL2, NCAM1, GDAP1, CSPG4P10, PNMA1, WASF1, TMEM169, MARCKSL1, TAGLN3, ACTL6B, GDAP1L1, POU3F3, PHF21B, DCAF7, TRO, PIRT, NUDT3, NAP1L3, TCEAL7, CLSTN2,
ZNF300, ZBTB45P1, SNX18P26, ANKRD46, S100A11, NONO, TRIM36, KIF26A, MATCAP1, TRIB2, S100A10, HNRNPH3, LMOD1, BTF3L4, CELF3, OR8G7P, MYEF2, CASP8AP2, ABI2, IGHVII-44-2, FUBP1, TMEM247, FDFT1, NSG2, BEX1,
UBE2E3, MTCL3, ZNRF2P2, TCAF1, PGAP1, GTF2I, XPR1, PHF6, SOX4, CD200, PAIP2, PAK5, MAPK10, MRPS31P5, ZNF260, ZNF550, SUPT7L, BMS1P4, SLC25A24P1, TULP4, FOXG1, HMGCR, SHD, HMGCS1, GOLGA8M,
DEFB112, ZNF738, KLC1, IGFBPL1, TMEFF1, DTD1, MAP6, CCDC184, TMBIM1, EIF3L, ATXN10, BRD3, CSRNP3, H3-3A, ZNF521, RBM5, KIFAP3, TAF7, TARDBP, ING4, KLHL23, NOL4L, SLC16A14, CDK5R1, DLX1,
CHRNA3, CREB1, SERINC1, HSBP1, MAPK8, DPYSL2, TRIM2, KCNT2, DLX5, MVP, HCG22, KLHL13, PPP2R1A, MRFAP1L1, OR10R3P, MSANTD3-TMEFF1, HAND2, ELOVL6, STMN2, DCC, LTBR, MAGEH1, MKRN3, PHOX2A, BRD3OS,
SALL2, CNTFR, GNG3, ZNF280C, ANXA11, SEPTIN3, GAP43, ST13, HMGN1, KLHL7, ZFHX4, ENPP7P4, PCDHA6, CCDC112, ZNF532, PFN1P3, PCBP4, GAD1, WNK3, RO60, RHOC, HNRNPC, SMARCAD1, TAOK1, ZNF74,
TUBA1B, PIK3R3, ITFG1, BEX2, KLHL9, FGF11, ATCAY, TMTC4, CEBPB, NDN, NMNAT2, DDAH2, MAGEL2, EPHA5, TCF4, ZNF883, MYO1C, ARVCF, GPRASP2, IP6K2, SEC61A2, CIB1, SORCS1, CIBAR1, KIAA1549
